# GO0001936 regulation of endothelial cell proliferation

Organism: Mus musculus
Source: miEAA, miRWalk GO mature

microRNAs (8):
- mmu-let-7b-5p
- mmu-miR-106b-5p
- mmu-miR-122-5p
- mmu-miR-15a-5p
- mmu-miR-17-5p
- mmu-miR-20a-5p
- mmu-miR-26a-5p
- mmu-miR-324-3p
